# Body fluid retention

Organism: Homo sapiens
Source: Enrichr library DisGeNET
Set type: genes associated with a disease
Resource: https://www.disgenet.org

Genes (58):
LYZ, CCDC88A, KRT2, GLE1, ARHGDIA, RAG1, IL7R, TNFRSF1A, CHRND, CLCNKA, PLCE1, APOA1, GBE1, RMRP, DIS3L2, TUBB, LYST, B2M, USP8, PTPRO, LAMB2, INPPL1, CD55, NPHS2, LIG4,
SLC26A2, CHD7, ERBB3, NLRC4, ERCC5, MVK, MRPS22, APOE, MKKS, IL2RG, EBP, LPIN2, CHRNA1, DCLRE1C, COQ8B, AIP, ADA, CLCNKB, FGA, ACTN4, FECH, MYO1E, MRPS16, PDSS2, MAPRE2,
NPHS1, ZNHIT3, RAG2, CHRNG, PLD1, BSND, COL2A1, NLRP3
